Breast_Gyoerffy05_70genes
Homo sapiens, GeneSigDB

SuppTable 3. 70 genes with mitoxantrone resistance

Tissue: Breast
Study organism: Human
Platform: Custom cDNA Array
Source paper: PMID 16044152, SuppTable31

Genes (41):
- AMOTL1 (angiomotin like 1)
- CASC3 (CASC3 exon junction complex subunit)
- CASR (calcium sensing receptor)
- CPSF6 (cleavage and polyadenylation specific factor 6)
- CYP4F11 (cytochrome P450 family 4 subfamily F member 11)
- DOCK2 (dedicator of cytokinesis 2)
- DPM1 (dolichyl-phosphate mannosyltransferase subunit 1, catalytic)
- ELAVL4 (ELAV like RNA binding protein 4)
- ELOVL5 (ELOVL fatty acid elongase 5)
- EPB41L2 (erythrocyte membrane protein band 4.1 like 2)
- IFNGR1 (interferon gamma receptor 1)
- IRX1 (iroquois homeobox 1)
- KLHL35 (kelch like family member 35)
- KRT10-AS1 (KRT10 antisense RNA 1)
- LAMA2 (laminin subunit alpha 2)
- LEMD2 (LEM domain nuclear envelope protein 2)
- LIN7A (lin-7 cell polarity scaffold A)
- MAFF (MAF bZIP transcription factor F)
- NLRP2 (NLR family pyrin domain containing 2)
- OSTM1 (osteoclastogenesis associated transmembrane protein 1)
- PHACTR2 (phosphatase and actin regulator 2)
- POPDC3 (popeye domain cAMP effector 3)
- PPP1R3F (protein phosphatase 1 regulatory subunit 3F)
- PTPN5 (protein tyrosine phosphatase non-receptor type 5)
- RASA1 (RAS p21 protein activator 1)
- RASSF8 (Ras association domain family member 8)
- RRAGD (Ras related GTP binding D)
- SDCBP2 (syndecan binding protein 2)
- SFRP4 (secreted frizzled related protein 4)
- SLC33A1 (solute carrier family 33 member 1)
- SMARCE1 (SWI/SNF related BAF chromatin remodeling complex subunit E1)
- SYTL2 (synaptotagmin like 2)
- TENM2 (teneurin transmembrane protein 2)
- TNFAIP3 (TNF alpha induced protein 3)
- TOP2A (DNA topoisomerase II alpha)
- TSHZ1 (teashirt zinc finger homeobox 1)
- UNC5D (unc-5 netrin receptor D)
- USP34 (ubiquitin specific peptidase 34)
- WDR26 (WD repeat domain 26)
- WNT5A (Wnt family member 5A)
- WWC3 (WWC family member 3)
